Organism: Homo sapiens
Source: Harmonizome dataset GWASdb SNP-Phenotype Associations
Set type: phenotype
Association: gene-phenotype associations by manual GWAS curation
Measurement: genetic association by data aggregation from genome-wide association and other genetic association studies

Genes (8):
RYR1, C14orf39, LARGE1, PCSK2, MDGA2, TBC1D22A, GLI2, EEPD1

Gene set: dyskinesia
A movement disorder which consists of effects including diminished voluntary movements and the presence of involuntary movements. (Human Phenotype Ontology, HP_0100660)
Link: http://jjwanglab.org/gwasdb/gwasdb2/gwasdb2/go_trait/HP:0100660
